Kinase: CAMK2D (calcium/calmodulin dependent protein kinase II delta)
Species: Homo sapiens
Database: KEA3, PTMsigDB library
Content: substrates from PTMsigDB

Substrates (8):
KCNJ11, ANKRD28, CACNB2, SCN5A, OCLN, HDAC4, TTN, CEACAM1
